protein localization to microtubule cytoskeleton
Homo sapiens, Harmonizome dataset GO Biological Process Annotations

A cellular protein localization process in which a protein is transported to, or maintained at, a location within the microtubule cytoskeleton. (Gene Ontology, GO_0072698)

Link: http://amigo.geneontology.org/amigo/term/GO:0072698
Set type: biological process
Association: gene-biological process associations from curated gene annotations
Measurement: association by literature curation

Genes (16):
AURKA, BBS4, C2CD3, CEP83, CHAMP1, CRIPT, DIAPH1, DVL1, GSK3B, HOOK3, MAPRE1, MID1, MID2, PCM1, SNX10, STIL
